Organism: Homo sapiens
Source: Harmonizome dataset GeneRIF Biological Term Annotations
Set type: biological term
Association: gene-biological term associations from literature-supported statements describing functions of genes
Measurement: association by literature curation

Genes (10):
KIF21A, FRMD7, MRE11, ATP13A2, CASK, TARDBP, SETX, APTX, TBP, CACNA1A

Gene set: oculomotor
